Gene list: pde8a
Organism: Homo sapiens
Source: Harmonizome dataset GeneRIF Biological Term Annotations
Set type: biological term
Association: gene-biological term associations from literature-supported statements describing functions of genes
Measurement: association by literature curation
phosphodiesterase 8A. The protein encoded by this gene belongs to the cyclic nucleotide phosphodiesterase (PDE) family, and PDE8 subfamily. This PDE hydrolyzes the second messenger, cAMP, which is a regulator and mediator of a number of cellular responses to extracellular signals. Thus, by regulating the cellular concentration of cAMP, this protein plays a key role in many important physiological processes. Alternatively spliced transcript variants encoding different isoforms have been found for this gene.[provided by RefSeq, Jul 2011] (NCBI Entrez Gene Database, 5151)

Genes (2):
PDE8A PDE8B
